Bacterial Phosphoenolpyruvate transferase (Bact ptsI)
Therapeutic Target Database, literature-reported target

Gene: Bact ptsI
Synonyms: ptsI; Phosphotransferase system, enzyme I; Phosphoenolpyruvate-protein phosphotransferase
Class: Kinase
Function: General (non sugar-specific) component of the phosphoenolpyruvate-dependent sugar phosphotransferase system (sugar PTS). This major carbohydrate active-transport system catalyzes the phosphorylation of incoming sugar substrates concomitantly with their translocation across the cell membrane. Enzyme I transfers the phosphoryl group from phosphoenolpyruvate (PEP) to the phosphoryl carrier protein (HPr).

Drugs by highest clinical status
Investigative: 1-ETHOXY-2-(2-ETHOXYETHOXY)ETHANE (inhibitor)
